GO term: viral translational frameshifting
Species: Xenopus laevis
Database: Gene Ontology annotations
Description: A process which occurs during viral translation, which involves a translational recoding mechanism called programmed ribosomal frameshifting. This causes the ribosome to alter its reading of the mRNA to an a different open reading frame to produce alternate viral proteins.
Identifier: GO:0075523
Synonyms: ribosomal frameshifting involved in viral translation
Parent terms: is a viral process; part of viral translation
Aspect: biological process
Evidence codes: ISS sequence or structural similarity

Genes annotated directly (1):
- shfl.L (shiftless antiviral inhibitor of ribosomal frameshifting L homeolog): acts upstream of or within, ISS
